Brevibacterium aurantiacum: curated Gene Ontology annotations
Source: UniProt-GOA
Evidence codes: EXP inferred from experiment

homocysteine desulfhydrase activity (molecular function, GO:0047982)
- BAUR9175_03070 (L-methionine gamma-lyase): enables, EXP PMID:30940696; enables, EXP PMID:9726878

methionine gamma-lyase activity (molecular function, GO:0018826)
- BAUR9175_03070: enables, EXP PMID:30940696; enables, EXP PMID:9726878
